GO0001655 urogenital system development
Homo sapiens, miEAA, miRWalk GO mature

microRNAs (15):
- hsa-miR-197-3p
- hsa-miR-93-5p
- hsa-miR-19b-3p
- hsa-miR-130b-3p
- hsa-miR-26b-5p
- hsa-miR-186-5p
- hsa-miR-148a-3p
- hsa-miR-130a-3p
- hsa-miR-423-5p
- hsa-miR-21-5p
- hsa-miR-192-5p
- hsa-miR-92a-3p
- hsa-miR-335-5p
- hsa-miR-215-5p
- hsa-miR-24-3p
